# Irf3

Organism: Mus musculus
Source: miEAA, TransmiR Transcription factors precursor

microRNAs (25):
mmu-let-7g, mmu-mir-101c, mmu-mir-12191, mmu-mir-142a, mmu-mir-142b, mmu-mir-1893, mmu-mir-207, mmu-mir-3064, mmu-mir-30c-1, mmu-mir-30e, mmu-mir-3473g, mmu-mir-3535, mmu-mir-5122, mmu-mir-6236, mmu-mir-6899, mmu-mir-6911, mmu-mir-6963, mmu-mir-7026, mmu-mir-7042, mmu-mir-7067, mmu-mir-7069, mmu-mir-7086, mmu-mir-7090, mmu-mir-7661, mmu-mir-7671
